GO term: negative regulation of growth
Species: Rattus norvegicus
Database: Gene Ontology annotations
Description: Any process that stops, prevents or reduces the rate or extent of growth, the increase in size or mass of all or part of an organism.
Identifier: GO:0045926
Synonyms: down regulation of growth; down-regulation of growth; downregulation of growth
Parent terms: is a regulation of growth; is a negative regulation of biological process
Regulates: negatively regulates growth
Child terms with annotated genes: negative regulation of cell growth (190); negative regulation of growth rate (1); negative regulation of developmental growth (123)
Aspect: biological process
Evidence codes: IEA electronic annotation; ISO sequence orthology; ISS sequence or structural similarity

Genes annotated directly (7):
- Cdkn1b (cyclin-dependent kinase inhibitor 1B): involved in, IEA
- Cdkn1a (cyclin-dependent kinase inhibitor 1A): involved in, IEA
- Mt2 (metallothionein 2): involved in, ISS
- Alox15b (arachidonate 15-lipoxygenase, type B): involved in, ISO
- Gpc3 (glypican 3): acts upstream of or within, ISO
- Hif1a (hypoxia inducible factor 1 subunit alpha): acts upstream of or within, ISO
- Mt1a (metallothionein 1a): involved in, ISS

Genes annotated directly: involved in, IEA; ISO (4):
- Igfbp5 (insulin-like growth factor binding protein 5)
- Ing4 (inhibitor of growth family, member 4)
- Ing5 (inhibitor of growth family, member 5)
- Ptk6 (protein tyrosine kinase 6)

Further genes annotated to more specific terms (238):
Abhd17a, Actr3, Acvr1b, Acvrl1, Adam15, Adipor1, Adipor2, Adrb1, Adrb2, Adrb3, Agt, Ahsg, Akap1, Alms1, Ankrd26, Apc, Arhgap4, Atg16l1, Atg7, Atxn2, Bbs2, Bcl11a, Bcl2, Bcl6, Bdkrb1,
Bmp10, Bmpr2, Brca1, Bst2, C1h10orf90, Caprin2, Cav3, Ccar2, Ccdc85b, Ccn3, Ccr5, Cdh1, Cdhr2, Cdk5, Cdkl3, Cdkn2a, Cdkn2aip, Cdkn2c, Cdkn2d, Cfl1, Cga, Cgref1, Cgrrf1, Cirbp, Cit,
Cited2, Crlf3, Cryab, Ctdp1, Cth, Cxadr, Cyp27b1, Dab2, Dab2ip, Dact3, Dcbld2, Dcstamp, Dcun1d3, Ddx3x, Dip2b, Dnajb2, Dnajc2, Draxin, Dspp, Dusp10, Eaf2, Ei24, Eno1, Enpp1, Epha7,
Fbp1, Fgf13, Fgfr3, Fhl1, Foxp1, Frzb, Fstl4, Fxn, G6pd, Gas1, Gdf15, Gdf2, Gdf9, Gja1, Gnas, Gng4, Grem1, Gsk3a, Gsk3b, Hdac2, Hdac6, Hnf4a, Hrg, Hrgl1, Hspa1a,
Hspa1b, Hyal1, Hyal2, Ifrd1, Inhba, Ip6k2, Kcnk2, Kiaa0319, Lats2, Lgmn, Mag, Map2, Mapk11, Mecp2, Meg3, Men1, Minar1, Mir1, Mir1a-1, Mir25, Mir451a, Mir873, Mstn, Msx1, Mt3,
Myl2, Myoz1, Naif1, Nf2, Nme6, Nog, Nppa, Nppb, Nrp1, Ntn1, Osgin1, Osgin2, Ostn, P3h1, Pak1, Phb1, Pi16, Plac8, Plxna3, Pml, Ppara, Ppard, Pparg, Ppp1r9b, Ppt1,
Prdm11, Prdm4, Psrc1, Ptch1, Pten, Ptk2, Ptprj, Ptprs, Rack1, Rai1, Rb1, Rbbp7, Rbm10, Rbp4, Rerg, Rgma, Rgs2, Rgs4, Rnf6, Rrad, Rtn4, Rtn4r, Ryk, Sav1, Sema3a,
Sema3f, Sema3g, Sema4f, Sema5a, Sema6c, Sema6d, Serpine2, Sertad1, Sertad2, Sertad3, Sesn1, Sesn2, Sfrp1, Sfrp2, Sh3bp4, Slc6a4, Slit1, Slit2, Slit3, Smad3, Smad4, Smarca2, Smarca4, Socs2, Sox17,
Spag9, Spart, Sphk2, Spp1, St7l, Stc2, Stk11, Stk3, Stk4, Tbx5, Tcf7l2, Tchp, Tgfb1, Tgfb2, Tgfbr2, Tll2, Tmem196, Tmprss4, Tnk1, Tnr, Tomm70, Tp53, Tp73, Trim46, Tspyl2,
Ulk1, Ulk2, Vgll4, Wnt3, Wnt3a, Wnt5a, Wt1, Wwc1, Wwc2, Wwc3, Yy1, Zc3h12d, Zfp418
